Golgi cis cisterna (GO:0000137)
Homo sapiens, miEAA, GO Annotations indirect mature

microRNAs (330):
hsa-miR-6504-5p, hsa-miR-6877-5p, hsa-miR-4731-5p, hsa-miR-7112-3p, hsa-miR-584-3p, hsa-miR-3622a-3p, hsa-miR-5589-5p, hsa-miR-6862-5p, hsa-miR-4478, hsa-miR-302a-3p, hsa-miR-3612, hsa-miR-4728-5p, hsa-miR-4726-3p, hsa-miR-764, hsa-miR-6767-3p, hsa-miR-302d-3p, hsa-miR-196a-5p, hsa-miR-4712-3p, hsa-miR-4699-3p, hsa-miR-4424, hsa-miR-5004-5p, hsa-miR-583, hsa-miR-495-5p, hsa-miR-6892-3p, hsa-miR-4423-3p,
hsa-miR-383-5p, hsa-miR-30b-5p, hsa-miR-4516, hsa-miR-670-5p, hsa-miR-3665, hsa-miR-591, hsa-miR-4722-5p, hsa-miR-6722-3p, hsa-miR-5189-5p, hsa-miR-4732-3p, hsa-miR-4513, hsa-miR-7852-3p, hsa-miR-6747-3p, hsa-miR-5702, hsa-miR-6756-5p, hsa-miR-4299, hsa-miR-4687-5p, hsa-miR-10a-5p, hsa-miR-6781-5p, hsa-miR-3974, hsa-miR-6514-3p, hsa-miR-383-3p, hsa-miR-3140-5p, hsa-miR-3934-5p, hsa-miR-2278,
hsa-miR-7161-5p, hsa-miR-6771-5p, hsa-miR-3187-5p, hsa-miR-3622a-5p, hsa-miR-5089-5p, hsa-miR-4257, hsa-miR-6784-3p, hsa-miR-520b-3p, hsa-miR-450a-1-3p, hsa-miR-302c-3p, hsa-miR-548l, hsa-miR-19b-2-5p, hsa-miR-513a-5p, hsa-miR-6807-5p, hsa-miR-544b, hsa-miR-455-3p, hsa-miR-4740-3p, hsa-miR-3179, hsa-miR-652-3p, hsa-miR-616-3p, hsa-miR-3689b-3p, hsa-miR-93-5p, hsa-miR-5705, hsa-miR-490-3p, hsa-miR-5047,
hsa-miR-552-3p, hsa-miR-6857-3p, hsa-miR-650, hsa-miR-3915, hsa-miR-936, hsa-miR-107, hsa-miR-520c-3p, hsa-miR-4433a-3p, hsa-miR-7854-3p, hsa-miR-30c-1-3p, hsa-miR-6761-5p, hsa-miR-4328, hsa-miR-4438, hsa-miR-4786-5p, hsa-miR-24-3p, hsa-miR-4279, hsa-miR-526b-5p, hsa-miR-25-3p, hsa-miR-5189-3p, hsa-miR-4468, hsa-miR-20a-5p, hsa-miR-1260b, hsa-miR-4269, hsa-miR-578, hsa-miR-3622b-5p,
hsa-miR-940, hsa-miR-3175, hsa-miR-93-3p, hsa-miR-6855-3p, hsa-miR-1273h-5p, hsa-miR-620, hsa-miR-3681-3p, hsa-miR-186-3p, hsa-miR-1227-3p, hsa-miR-3116, hsa-miR-513a-3p, hsa-miR-3622b-3p, hsa-miR-4446-3p, hsa-miR-519d-3p, hsa-miR-6780a-5p, hsa-miR-3928-3p, hsa-miR-4695-5p, hsa-miR-877-3p, hsa-miR-450b-5p, hsa-miR-8063, hsa-miR-6862-3p, hsa-miR-498-5p, hsa-miR-216a-3p, hsa-miR-5006-5p, hsa-miR-3136-5p,
hsa-miR-194-3p, hsa-miR-6504-3p, hsa-miR-3973, hsa-miR-372-3p, hsa-miR-1293, hsa-miR-6791-3p, hsa-miR-4476, hsa-miR-5008-5p, hsa-miR-512-3p, hsa-miR-125b-5p, hsa-miR-6513-5p, hsa-miR-3926, hsa-miR-149-5p, hsa-miR-30c-5p, hsa-miR-373-3p, hsa-miR-6731-5p, hsa-miR-153-3p, hsa-miR-6840-3p, hsa-miR-5787, hsa-miR-30e-5p, hsa-miR-1285-3p, hsa-miR-6515-3p, hsa-miR-1252-3p, hsa-miR-30a-5p, hsa-miR-5193,
hsa-miR-1291, hsa-miR-4715-3p, hsa-miR-1976, hsa-miR-6881-3p, hsa-miR-1301-3p, hsa-miR-3680-3p, hsa-miR-128-3p, hsa-miR-5001-5p, hsa-miR-92b-3p, hsa-miR-4722-3p, hsa-miR-363-5p, hsa-miR-1827, hsa-miR-507, hsa-let-7f-5p, hsa-miR-550b-2-5p, hsa-miR-6829-3p, hsa-miR-30c-2-3p, hsa-miR-186-5p, hsa-miR-4281, hsa-miR-548s, hsa-miR-4282, hsa-miR-1200, hsa-miR-3689a-3p, hsa-miR-19b-1-5p, hsa-miR-4434,
hsa-miR-6501-3p, hsa-miR-6884-3p, hsa-miR-367-3p, hsa-miR-548t-5p, hsa-miR-7156-3p, hsa-miR-6727-3p, hsa-miR-7977, hsa-miR-550a-5p, hsa-miR-412-3p, hsa-miR-6811-3p, hsa-miR-1910-3p, hsa-miR-6849-3p, hsa-miR-657, hsa-miR-6799-5p, hsa-miR-520d-3p, hsa-miR-6883-5p, hsa-miR-4498, hsa-miR-4302, hsa-miR-4316, hsa-miR-6134, hsa-miR-3929, hsa-miR-6499-3p, hsa-miR-4449, hsa-miR-20b-5p, hsa-miR-181b-5p,
hsa-miR-92a-3p, hsa-miR-16-5p, hsa-miR-6889-3p, hsa-miR-7162-3p, hsa-miR-106a-5p, hsa-miR-6785-5p, hsa-miR-6715b-5p, hsa-miR-133a-3p, hsa-miR-32-5p, hsa-miR-661, hsa-miR-9-5p, hsa-miR-6089, hsa-miR-615-3p, hsa-miR-548u, hsa-miR-4325, hsa-miR-887-5p, hsa-miR-30b-3p, hsa-miR-7106-5p, hsa-miR-6836-5p, hsa-miR-485-5p, hsa-miR-30d-5p, hsa-miR-125a-5p, hsa-miR-106b-5p, hsa-miR-125a-3p, hsa-miR-3689c,
hsa-miR-557, hsa-miR-6811-5p, hsa-miR-3122, hsa-miR-6778-3p, hsa-miR-6847-5p, hsa-miR-6132, hsa-miR-4319, hsa-miR-6745, hsa-miR-6073, hsa-miR-181c-5p, hsa-miR-4711-5p, hsa-miR-4492, hsa-miR-612, hsa-miR-500b-3p, hsa-miR-1294, hsa-miR-214-5p, hsa-miR-6884-5p, hsa-miR-3913-5p, hsa-miR-937-5p, hsa-miR-19a-5p, hsa-miR-5693, hsa-miR-6847-3p, hsa-miR-3165, hsa-miR-4531, hsa-miR-4252,
hsa-miR-142-3p, hsa-miR-4772-3p, hsa-miR-5703, hsa-miR-6766-5p, hsa-miR-8085, hsa-miR-302b-3p, hsa-miR-520e-3p, hsa-miR-1270, hsa-miR-4755-3p, hsa-miR-6499-5p, hsa-miR-665, hsa-miR-335-5p, hsa-miR-224-3p, hsa-miR-4284, hsa-miR-762, hsa-miR-6834-3p, hsa-miR-149-3p, hsa-miR-192-5p, hsa-miR-302e, hsa-miR-619-5p, hsa-miR-6788-5p, hsa-miR-6506-5p, hsa-miR-6779-5p, hsa-miR-7151-3p, hsa-miR-6808-5p,
hsa-miR-522-3p, hsa-miR-3945, hsa-miR-548m, hsa-miR-17-5p, hsa-miR-6516-5p, hsa-miR-4698, hsa-miR-548az-5p, hsa-miR-1271-3p, hsa-miR-550a-3-5p, hsa-miR-1306-5p, hsa-miR-103a-3p, hsa-miR-378a-5p, hsa-miR-150-5p, hsa-miR-376a-2-5p, hsa-miR-378a-3p, hsa-miR-7160-5p, hsa-miR-5694, hsa-miR-345-3p, hsa-miR-8077, hsa-miR-298, hsa-miR-4483, hsa-miR-6769b-5p, hsa-miR-6860, hsa-miR-513c-3p, hsa-miR-181a-5p,
hsa-miR-1909-3p, hsa-miR-3064-5p, hsa-miR-3662, hsa-miR-6764-5p, hsa-miR-6876-5p, hsa-miR-4768-3p, hsa-miR-646, hsa-miR-4649-3p, hsa-miR-520a-3p, hsa-miR-5582-5p, hsa-miR-4505, hsa-miR-3606-3p, hsa-miR-3202, hsa-miR-6769a-5p, hsa-miR-6748-5p, hsa-miR-548c-3p, hsa-miR-6511a-5p, hsa-miR-6511b-5p, hsa-miR-181d-5p, hsa-miR-1915-3p, hsa-miR-331-3p, hsa-miR-526b-3p, hsa-miR-363-3p, hsa-miR-8087, hsa-miR-6746-5p,
hsa-miR-4663, hsa-miR-4253, hsa-miR-4705, hsa-miR-6893-5p, hsa-miR-4439
